Organism: Homo sapiens
Source: DoRothEA, low-confidence levels D and E
Confidence scale: A (highest, curated) to E (lowest, predicted from motifs or co-expression)

Confidence E, positive mode of regulation (203):
CRYZL1, TTC17, PPIP5K2, ZNF491, PRP4K, ZNF763, ZNF75A, ZNF280D, ZNF419, ZNF596, ANGEL2, GAS2, ZNF655, RWDD3, SEC31B, COA5, CEP290, PNISR, ZNF512, ZMYM6, GATAD1, ZNF181, DIDO1, POLI, AMY2B,
MTX3, ZSCAN30, L3MBTL1, MLH3, ZNF540, ZNF37A, HMGN3, TDRD6, ZNF606, BCLAF3, ZNF33B, BBIP1, MTERF4, GPALPP1, INCA1, ZNF507, METTL3, DHX35, OSGEPL1, ZNF226, CDC16, ZNF84, ZNF493, ORMDL1, CRBN,
DCAF8, ARMCX4, ZBED5, PARP6, NR2C1, TNRC6A, UPF3A, RFXAP, ZNF780B, NHLRC3, POGZ, MTNAP1, TBP, ZNF397, PEX1, C2CD5, C2orf68, CPSF6, KLHDC1, CARF, ZFP14, PAN3, METTL17, RBM45, RNF146,
CLK4, SPAG8, TARS3, ZNF337, SENP7, LETMD1, ZBED11, ZNF599, ZNF461, ZNF594, AGBL3, ZNF527, ZNF354B, GTF2IRD2B, PPWD1, DCUN1D2, TTC31, ZNF662, ZNF528, ZNF439, ZDHHC6, UQCC6, TJAP1, ZNF529, ZFP28,
NAPEPLD, ZNF175, CEP44, TMEM67, ZNF471, SEPSECS, N4BP2L2, BKGD, LUC7L3, ANKAR, CCDC14, TTC14, ALG10B, RIC3, ZNF500, ANKRA2, NDUFAF6, C8orf44, PDE6C, ELMOD2, MSS51, ZNF354C, TRIM52, ZNF559, TTC32,
DDX17, ZNF345, ZNF546, ANAPC4, ZSCAN26, DNAJC27, ZNF354A, ZNF517, CAPS2, PTCD3, ETAA1, SPIN3, ZNF322, RNPC3, ZC3H8, MRPS14, DMTF1, SECISBP2, DCUN1D4, NBPF11, LUC7L2, PIGG, RCOR3, ZNF776, TRMT10B,
GTF2IRD2, CAPRIN2, ZNF224, EPM2AIP1, PMS1, TIA1, STRADB, ZBTB26, NEK3, ZNF112, PCF11, NADK2, IFT20, RABL2A, MTFR1L, THAP6, ZNF333, MTERF2, TARDBP, NSMCE4A, LTO1, MBTD1, ZNF605, CREBZF, MFSD8,
ZRANB2, U2SURP, SRSF11, SF3B1, BBS4, ZNF211, FANCL, ANKRD49, EDRF1, CCDC39, ZNF566, DNAAF10, DORIP1, ZNF382, ZNF182, ZNF658, ACVR2B, GOPC, ZNF25, ZNF585A, COQ6, SLC25A27, ZNF169, ZNF251, COX11,
ZNF577, RBM39, BIVM

Transcription factor: ZNF302 (zinc finger protein 302)
